Disease: Other ureteric obstruction
Species: Homo sapiens
Database: DisGeNET, all sources
UMLS: C0029866
Class: Anatomical Abnormality

Score 0.1 to 0.3 (52):
ABL1, ADCY6, ADM, PARP1, AKT1, ARG1, ARG2, AVPR2, B2M, CASP3, CASP7, CASP9, CAT, CFL1, COL1A1, COL1A2, CCN2, CYP2J2, ACE, DDIT3, NQO1, DRD1, EDN1, FN1, MTOR,
GFER, GJA4, GJA5, HSD11B2, HSPA5, ICAM1, IFNG, IL1B, IRF1, LUM, NPPA, SERPINE1, PAK2, PDGFB, MAPK1, MAPK3, RELB, SKIL, TNF, TNFRSF1A, TNFRSF1B, BECN1, ADAMTS1, KEAP1, GJB6,
ROMO1, CASP12
